# MYB96 (AT5G62470)

Organism: Arabidopsis thaliana
Source: AGRIS AtRegNet

Unconfirmed direct targets, PMID 25912720 (3):
HHP1, HHP2, HHP3
